Transcription factor: Fosl1 (fos-like antigen 1) (part 3 of 3)
Species: Mus musculus
Database: UniBind robust binding sites
Method: ChIP-seq peaks with a well-placed motif match, within 1000 bases of a transcription start site; from most of the collection's experiments

Genes with a site, most supported first, continued:
Mtrex, Dhx29, 4921509O07Rik, Mocs2, Itga1, Gm49395, Mrps30, ENSMUSG00000097411, Gm48300, Nim1k, ENSMUSG00000114369, Zbtb35, Fam107a, ENSMUSG00000089785, Gm48595, Ptprg, Fezf2, ENSMUSG00000084541, ENSMUSG00000114476, Ngly1, Gm48163, Gm6773, Nid2, Dnajc9, Anxa7,
Pofut4, Chchd1, ENSMUSG00000095087, ENSMUSG00000097577, Zswim8, Samd8, Gm23502, Kcnma1, Gm56724, Polr3a, Mir3075, Arf4, ENSMUSG00000090861, Wnt5a, ENSMUSG00000097002, Il17rb, Chdh, Tkt, Uqcc5, Nisch, ENSMUSG00000115120, Dph3, Cdhr1, Ero1a, Psmc6,
Gm49123, Atg14, ENSMUSG00000115571, Ktn1, ENSMUSG00000062081, Gm36146, Armh4, Ttc5, Parp2, Rpph1, Rnase10, Mettl17, Traj53, Traj34, Traj33, Traj32, Traj5, Mrpl52, Prmt5, Acin1, 1700123O20Rik, Gm23596, Dcaf11, ENSMUSG00000053588, Dhrs1,
Nop9, Adcy4, Nfatc4, Gzmb, Cpap, 2410022M11Rik, Eef1akmt1, 1700039M10Rik, Lats2, Gm49361, Nup58, Mtmr6, Arl11, Ebpl, Kpna3, 4930556J02Rik, Kcnrg, Ints6, Esco2, Ccdc25, ENSMUSG00000114618, ENSMUSG00000114697, Kctd9, Cdca2, ENSMUSG00000114833,
Egr3, Slc39a14, Polr3d, Mir320, Lgi3, Reep4, Fhip2b, Rcbtb2, Gm49165, Gm49164, Lrrc63, Lcp1, Gtf2f2, Enox1, Gm48954, ENSMUSG00000092774, Dgkh, ENSMUSG00000115637, Naa16, Mtrf1, Kbtbd6, Tdrd3, Gm25886, Klf12, Uchl3,
Lmo7, Mir5130, Kctd12, ENSMUSG00000114980, Acod1, Cln5, Ndfip2, Spry2, Gm36107, Mir17hg, Mbnl2, Rap2a, ENSMUSG00000085133, ENSMUSG00000115408, Ccdc152, ENSMUSG00000087921, Oxct1, Rpl37, Ttc33, ENSMUSG00000087532, Ptger4, Gm2150, Rictor, Cplane1, Lmbrd2,
Skp2, Gm10389, Amacr, Gm24844, Gm49106, Gm49107, Sub1, Golph3, Drosha, 6030458C11Rik, Gm41277, Cdh10, Zfp622, Mir7117, Sema5a, Snhg18, ENSMUSG00000088062, 4930592A05Rik, ENSMUSG00000115834, Zfp706, Gm26766, Gm35019, ENSMUSG00000115547, Gm24789, Gm49786,
Gm49254, Gm18092, Emc2, Gm10373, Tnfrsf11b, Gm49257, Atad2, Ntaq1, Tyw2, Mtss1, ENSMUSG00000116498, ENSMUSG00000115752, Efr3a, Tg, Gm17035, St3gal1, Peg13, Chrac1, Dennd3, Naprt, Eef1d, ENSMUSG00000115946, Mroh1, Dgat1, Lrrc24,
1110038F14Rik, Apol9b, Gm36738, Eif3l, Polr2f, 1700088E04Rik, Csnk1e, Kdelr3, Josd1, Gtpbp1, Pdgfb, Tab1, Sack1f, Tnrc6b, Rbx1, Tob2, Xrcc6, Desi1, Ccdc134, Poldip3, Rnu12, Samm50, Rtl6, Nup50, Lncppara,
Cdpf1, Gtse1, Tbc1d22a, Pim3, Tubgcp6, Hdac10, Chkb, ENSMUSG00000079242, Gm44502, Kif21a, ENSMUSG00000109770, Twf1, Ano6, ENSMUSG00000097643, 4833422M21Rik, Pfkm, Senp1, ENSMUSG00000097150, Zfp641, Troap, Gm34284, Mcrs1, 1700120C14Rik, Racgap1, Gm17349,
Fam186a, Gm21917, Tmt1a, Tfcp2, Pou6f1, Gm49492, Dazap2, ENSMUSG00000097093, Krt80, Mir1941, Zfp740, Aaas, Gm36246, Tarbp2, ENSMUSG00000052414, Atp5mc2, Mir688, Naa60, Gm20695, ENSMUSG00000005983, Ift38, ENSMUSG00000103481, Vasn, Coro7, Nagpa,
Abat, Litaf, Txndc11, ENSMUSG00000115936, Parn, Bfar, Pphln1-ps1, Rrn3, Snai2, Ube2v2, Tmem191, Crkl, Lztr1, Ccdc74a, Dgcr8, Mir185, Comt, Txnrd2, Cdc45, Ufd1, 2510002D24Rik, Gm28539, Yeats2, Ap2m1, Abcf3,
Gm15760, Fam131a, Polr2h, Chrd, Ephb3, Mir7680, Vps8, Liph, Igf2bp2, Dnajb11, Tbccd1, Fetub, Rfc4, ENSMUSG00000116733, Plaat1, Gm26834, Gm26569, Lrrc15, Gm25375, Apod, Gm49705, Meltf, Pigz, Gm49731, Senp5,
Bex6, Fyttd1, Rubcn, Iqcg, Rpl35a, Kalrn, Ccdc14, Sec22a, Kpna1, ENSMUSG00000086324, Polq, Rabl3, Gtf2e1, Gsk3b, Timmdc1, Tmem39a, B4galt4, Igsf11, Rmp64, Gm15640, Gm6912, Dppa2, Zpld1, Nfkbiz, Rpl24,
Gm28037, Zbtb11, Trmt10c, Tmem45a, Gm49579, Chmp2b, Mir99ahg, Gm37311, Cxadr, Gabpa, Atp5pf, Gm38477, Gm32865, Ltn1, Bach1, Hunk, ENSMUSG00000116582, Urb1, Gm49727, Ifnar2, Mrps6, Slc5a3, Gm49711, Smim11, Gm49722,
Gm49723, Hlcs, Pigp, Ttc3, Ets2, Fam3b, Mx2, Gm41517, Snx9, Pde10a, Qki, ENSMUSG00000099384, Map3k4, 4732491K20Rik, ENSMUSG00000117061, Tbp, Psmb1, Lix1, Zfp677, 9330136K24Rik, Zfp995, Zfp947, Cldn9, Gm53023, Srrm2,
Pdpk1, Gm50070, Amdhd2, Atp6v0c, Tedc2, ENSMUSG00000095396, Eci1, E4f1, Traf7, Snord60, Rab26os, Msrb1, Hagh, Fahd1, Uqcc4, Ciao3, Mir3082, Rhot2, Wdr90, Luc7l, ENSMUSG00000118107, Gm50275, Gm17218, Atp6v0e, Kifc5b,
Ggnbp1, Bak1, Gm50295, Uqcc2, Nudt3, Anks1, Fance, Mapk14, ENSMUSG00000117050, Mtch1, Glo1, U2af1, Gm49999, Sik1, Pdxk-ps, Zfp871, Cyp4f13, Zfp563, Zfp414, Hnrnpm, Marchf2, Ndufa7, Rps28, Kifc1, B3galt4,
Gm20493, Psmb8, Nelfe, Skic2, 1110038B12Rik, Gm25744, Msh5, Ddah2, Csnk2b, Gpank1, Prrc2a, Gm17705, H2-D1, Cdsn, Mir1894, Abcf1, ENSMUSG00000092240, Trim15, Polr1has, Polr1h, Zfp57, Or2h1, Ubd, Cenpq, Mmut,
Tnfrsf21, Supt3, Gm16172, 4930542M03Rik, Polh, Xpo5, Lrrc73, Cul7, Rpl7l1, Bicral, Tfeb, Gm15556, Mocs1, Gm20540, Sgo1, Zfp119a, Mydgf, Uhrf1, Ptprs, Safb2, Safb, Ranbp3, Clpp, Alkbh7, Gtf2f1,
ENSMUSG00000109739, Gpr108, Trip10, Nudt12, Gm49856, Mir6420, Man2a1, 4930583I09Rik, Tmem232, Vapa, Gm47471, Gm18961, Arhgap28, Lpin2, ENSMUSG00000117637, Lclat1, Ehd3, Ttc27, Gm6276, Rasgrp3, Fam98a, Crim1, ENSMUSG00000117648, Fez2, ENSMUSG00000117047,
ENSMUSG00000117415, Srsf7, Ttc39d, Gemin6, Arhgef33, Thumpd2, Gm19689, Plekhh2, Ppm1b, 1110020A21Rik, ENSMUSG00000100345, Gm30794, ENSMUSG00000117361, Fbxo11, ENSMUSG00000117566, ENSMUSG00000092549, Gm26865, Rab18, Gm18526, Gm50079, Thoc1, Mib1, Riok3, Gm15956, Npc1,
Ttc39c, Gm50063, Zfp521, E430002N23Rik, Cdh2, Gm15328, Asxl3, ENSMUSG00000086287, Mir187, Slc25a46, ENSMUSG00000092124, Ammecr1l, Sft2d3, Gm5969, Stard4, Apc, Srp19, Egr1, Hspa9, ENSMUSG00000117727, Ctnna1, Sil1, Gm50149, ENSMUSG00000088059, Mir1949,
Prob1, Dnajc18, Ecscr, Sting1, ENSMUSG00000100320, Slc35a4, Apbb3, Cd14, Ndufa2, Ik, Pcdhac2, Gm38097, Pcdhga3, BC037039, Arap3, Spry4, ENSMUSG00000118257, ENSMUSG00000083766, Eif3j2, ENSMUSG00000093208, Mcc, A930012L18Rik, Trim36, ENSMUSG00000103616, Cdo1,
Arl14epl, Gm41724, Zfp608, Gm4221, Gm50385, C330018D20Rik, Gm19519, Gm23270, Iigp1, Rps14, Tcof1, Camk2a, Csf1r, Arhgef37, Pcyox1l, Zfp532, Oacyl, Impa2, Afg3l2, Spire1, Psmg2, Rnmt, Mims1, 4930546C10Rik, ENSMUSG00000110211,
ENSMUSG00000088659, Ccdc68, Gm50219, Gm18963, Me2, Cxxc1, Rpl17, Gm23301, Gm26202, Snord58b, Dym, ENSMUSG00000118164, Atp5f1a, Haus1, Slc14a1, Rbfaos, Naa12, Txnl4a, Gm50209, Nfatc1, Rpl21-ps8, Gm50347, 4930445N18Rik, Gm50419, Tshz1,
Mrpl21, Ighmbp2, Tesmin, Gm48683, Ndufs8, Aldh3b1, ENSMUSG00000024869, Nudt8, 4833408A19Rik, Ndufv1, Kdm2a, Rce1, Rbm4, Dpp3, Klc2, ENSMUSG00000117710, Fibp, Mus81, ENSMUSG00000117966, Ap5b1, Kcnk7, ENSMUSG00000098865, Syvn1, Cdca5, Zfpl1,
Arl2, Ppp2r5b, Men1, Nrxn2, Prdx5, Trmt112, Esrra, Mark2, Spindoc, ENSMUSG00000099923, Plaat3, Lgals12, Gm25894, Taf6l, Bscl2, Eml3, Rom1, Ahnak, Incenp, ENSMUSG00000118100, Gm50324, ENSMUSG00000117700, ENSMUSG00000118330, Lrrc10b, Tmem138,
Cyb561a3, Ccdc86, Psat1, Gnaq, Gm50181, ENSMUSG00000053279, Tmc1, Mamdc2, Pabir1, Zng1, Rfx3, Rcl1, Plgrkt, Il33, Prkg1, Minpp1, Gm54639, Atad1, Lipn, ENSMUSG00000076300, Lipa, Ifit2, Hectd2, Ppp1r3c, Fgfbp3,
Kif11, Rbp4, Tctn3, Entpd1, Pgam1, BC037704, Cutc, Cox15, Ndufb8, Kazald1, Btrc, ENSMUSG00000114673, Oga, Ldb1, Nolc1, As3mt, Calhm2, Gm50302, Xpnpep1, ENSMUSG00000097636, 4833407H14Rik, Dusp5, Gm50394, Zdhhc6, Vti1a,
Habp2, Nrap, 1810018F18Rik, Hspa12a, Rab11fip2, ENSMUSG00000091378, Sfxn4, Suv39h2, Cdnf, Msantd7, Hspa14, Phyh, Gata3, Gm37343, 8030442B05Rik, Pfkfb3, Rbm17, Mindy3, Rsu1, Gm13270, Cubn, ENSMUSG00000087086, Gm38257, A930004D18Rik, Skida1,
ENSMUSG00000086340, Gm13347, Mastl, Psd4, Pnpla7, Mrpl41, Gm13387, Tubb4b, Sapcd2, Npdc1, Fut7, Traf2, Bmyc, Pmpca, Entr1, Inpp5e, Egfl7, Gm20532, Cacfd1, Brd3, Gfi1b, Ttf1, ENSMUSG00000089597, Urm1, Cercam,
Dync2i2, Tbc1d13, Dolpp1, Cstad, Gpr107, D330023K18Rik, Mir3154, Bbln, Eeig1, Dpm2, Ak1, Sh2d3c, Tor2a, Stxbp1, ENSMUSG00000085397, Niban2, Gm13523, Fbxw2, Gm43761, ENSMUSG00000081421, Gm35202, Gm13446, Morn5, Ndufa8, Mrrf,
Rbm18, Ptgs1, Gm44063, Strbp, Lhx2, Nr6a1, Mir5129, Lypd6, Mmadhc, Gm13483, Nmi, Arl5a, A430018G15Rik, Prpf40a, ENSMUSG00000084938, 4930555B11Rik, Gca, Ppig, Tlk1, Cybrd1, ENSMUSG00000064263, Scrn3, Cirsr, Gm14425, Ift70a1,
Gm13649, Gm14463, Pde1a, Dusp19, Nup35, Zc3h15, Gm13686, Itgav, ENSMUSG00000081801, Tfpi, Selenoh, Cnot12, ENSMUSG00000080873, ENSMUSG00000091037, Slc39a13, Arhgap1, Atg13, Cry2, 2810002D19Rik, Api5, ENSMUSG00000065683, Cat, Abtb2, Gm13881, Qser1,
ENSMUSG00000074981, Gm13913, Mettl15, Kif18a, Bdnf, Gm13936, Ano3, Lpcat4, Aqr, Dph6, Gm13972, ENSMUSG00000099470, Gm13985, Gm13986, Gm29233, Eif2ak4, Disp2, Rad51, Dnajc17, Zfyve19, Vps18, Ino80, Chp1, Exd1, Rpap1,
Zfp106, Tmem62, ENSMUSG00000105465, Ccndbp1, Serf2, Hypk, Trim69, Sord, Shf, Spata5l1, Slc30a4, Eid1, Usp50, Mtln, Gm14010, Mertk, Gm14011, Tmem87b, Fbln7, Zc3h8, Zc3h6, Gm10762, Vinac1, ENSMUSG00000103532, Gm56350,
Gm25703, F830045P16Rik, Vps16, Pced1a, Mrps26, 4930473A02Rik, Lzts3, Pank2, Gm14282, Gpcpd1, Shld1, Plcb4, Jag1, ENSMUSG00000085504, Gm14062, Tasp1, Ndufaf5, Esf1, ENSMUSG00000065769, ENSMUSG00000074763, Snrpb2, Pcsk2, Pcsk2os1, Dtd1, ENSMUSG00000001768,
Nxt1, Cstdc2, 3300002I08Rik, Gm14142, Nanp, Sdcbp2, Snph, Csnk2a1, Rbck1, Id1, Nol4l, Pxmp4, Acss2, Procr, 6430550D23Rik, Nfs1, Romo1, Aar2, Samhd1, Gm24379, Actr5, Sack1d, Gm29229, Srsf6, Ywhab,
Gm11455, Slpi, Sdc4, Sys1, Ctsa, Neurl2, Pltp, Ncoa5, Slc35h1, Slc2a10, Eya2, ENSMUSG00000085274, Gm11468, Rnf114, Spata2, ENSMUSG00000085914, Gm20431, Peds1, Cebpb, ENSMUSG00000087684, Pard6b, Mocs3, Dpm1, ENSMUSG00000093752, Atp9a,
ENSMUSG00000085158, Rae1, Vapb, Nelfcd, ENSMUSG00000082641, Taf4, 4921531C22Rik, Mtg2, Ythdf1, Arfgap1, Helz2, Rtel1, Tcea2, Rgs19, Zfhx4, Gm8826, Zc2hc1a, Gm16685, Mrps28, Pag1, Fabp5, Gm43834, Gm37979, Armc1, ENSMUSG00000048106,
Hps3, Hltf, Gm37136, Tnfsf10, Mir3092, Mecom, Mynn, Zmat3, ENSMUSG00000106584, Acad9, Ccna2, Bbs7, Bbs12, Fgf2, Rpl31-ps15, Abhd18, 6430590A07Rik, ENSMUSG00000105258, Elf2, Gm10728, Gm37170, Postn, Spart, Rnf13, Pfn2,
Serp1, Eif2a, ENSMUSG00000106553, Aadacl2, Aadac, ENSMUSG00000103502, Gmps, Mlf1, Gm42568, Rarres1, Mfsd1, Ift80, Smc4, B3galnt1, Gm37685, Gm37256, Rapgef2, Etfdh, 4930579G24Rik, Rxfp1, Tmem144, Gm42476, Pdgfc, Gm43348, Fga,
Tmem154, Gm42812, Gatb, ENSMUSG00000085527, Snord73a, Rps3a1, Gm37933, Dclk2, Kirrel1, Etv3, Hdgf, Iqgap3, Gm37584, Arhgef2, ENSMUSG00000093390, Clk2, Entrep3, ENSMUSG00000086718, Krtcap2, Trim46, Efna4, ENSMUSG00000097004, Adam15, Lenep, Cks1b,
Pygo2, Ltap1, Rab13, Rps27, Chtop, Gm37752, Tdrkh, Gm43774, Rfx5, Pi4kb, Pip5k1a, Lysmd1, Scnm1, Tars2, Prpf3, Gm26594, Anp32e, Otud7b, Sf3b4, ENSMUSG00000097204, Bola1, H2ac21, Gm15444, ENSMUSG00000106431, ENSMUSG00000105610,
ENSMUSG00000095701, ENSMUSG00000087610, Ankrd34a, Ankrd35, Bcl9, Gm43134, Slc22a15, Gm43242, Ngf, Gm42679, Lrig2, Gm29560, Gm29572, Ddx20, Dram2, Cept1, Ahcyl1, ENSMUSG00000106359, Eps8l3, Gstm1, Amigo1, Taf13, Stxbp3, Eeig2, Ntng1,
Rnpc3, S1pr1, Gm9889, Extl2, Slc30a7, Rtca, Agl, Gm42664, Gm42928, Gm42929, Abca4, Gm4610, Usp53, Gm17225, ENSMUSG00000105233, Gm43011, Gm42514, Gm42974, Ank2, Larp7, Zgrf1, Egf, Cfi, Gm42880, Npnt,
Gm43192, ENSMUSG00000097031, Ube2d3, 4930539J05Rik, Gm567, H2az1, ENSMUSG00000105676, Trmt10a, Metap1, Tspan5, Unc5c, ENSMUSG00000089737, Gbp7, Gtf2b, Lmo4, ENSMUSG00000064960, Clca3b, Spata1, Ttll7, Adgrl2, Gm43573, 4930555A03Rik, Ptgfr, Gm43618, ENSMUSG00000105698,
ENSMUSG00000084343, Nexn, Usp33, Ak5, Msh4, Gm38139, Sdr16c5, Ubxn2b, Gm12918, Cfap418, ENSMUSG00000106355, Ints8, Tmem67, Necab1, Osgin2, Wwp1, Usp45, Faxc, Fbxl4, 1700025O08Rik, Gm11916, ENSMUSG00000081592, Zfp292, Gm25581, B4galt1,
Aqp7, Myorg, Fam219a, Dnai1, Rpp25l, Galt, ENSMUSG00000096974, Atp8b5, Rusc2, Ccdc107, Rmrp, Ca9, ENSMUSG00000087142, Glipr2, Shb, ENSMUSG00000087500, Zfp189, Mrpl50, Pgap4, Rnf20, Toporsl, ENSMUSG00000087614, Rad23b, Gm26138, Snx30,
ENSMUSG00000081755, Slc31a2, Rnf183, Bspry, Orm1, Tlr4, Rasef, Kdm4c, ENSMUSG00000085482, ENSMUSG00000092661, Gm11185, Psip1, Slc24a2, Hacd4, Gm13273, Gm49890, Cdkn2b, Elavl2, ENSMUSG00000081987, Jun, Fggy, ENSMUSG00000085710, Nfia, Gm12851, Pgm1,
Jak1, Gm57839, Pde4b, Mier1, Slc35d1, ENSMUSG00000083780, ENSMUSG00000082768, Gm37253, Cimap2, Tmem59, Tceanc2, Scp2, Coa7, Txndc12, Btf3l4, Lrrc41, Uqcrh, ENSMUSG00000028698, Gpbp1l1, Hpdl, Btbd19, Kif2c, Ipo13, St3gal3, Kdm4a,
Elovl1, Tmem125, Gm12898, Ppih, Guca2a, Zfp69, ENSMUSG00000086443, ENSMUSG00000089588, ENSMUSG00000087307, Inpp5b, 5730409E04Rik, Zmym4, Zmym1, Zscan20, Zfp362, Azin2, Tmem54, Nhsl3, Rbbp4, Zbtb8os, Marcksl1, Tmem234, Eif3i, Zcchc17, Snrnp40,
ENSMUSG00000080615, Rpa2, Map3k6, Gpatch3, Rps6ka1, Sh3bgrl3, Cep85, Stmn1, ENSMUSG00000092812, Paqr7, Aunip, Tmem50a, Srrm1, Nipal3, Stpg1, Il22ra1, Pnrc2, Eloa, Luzp1, Ephb2, 1700037C06Rik, Gm13001, Gm13010, ENSMUSG00000086159, ENSMUSG00000103366,
Plekhm2, Dhrs3, Mfn2, ENSMUSG00000094320, Mtor, Srm, Gm16188, H6pd, Gm13067, Rere, Slc45a1, Vamp3, Dnajc11, Thap3, Phf13, Zbtb48, Acot7, Hes3, Gm13117, Prdm16, Prdm16os, Cdk11b, Gm16023, Ssu72, Tmem240,
1500002C15Rik, Atad3a, Atad3aos, Vwa1, Ints11, Cptp, Gm16008, 9430015G10Rik, Perm1, Cfap69, Gm43219, Gm15730, Abcb1b, Gm5106, Gm6650, Gm43519, Gm29254, Phtf2, Tmem60, Fgl2, Kmt2e, ENSMUSG00000096832, ENSMUSG00000105987, ENSMUSG00000095205, Snhg26,
Abcf2, Chpf2, Kmt2c, Xrcc2, Insig1, Gm26608, Rbm33, Gm43386, Mapre3, ENSMUSG00000106229, Abhd1, Eif2b4, Snx17, Zfp512, ENSMUSG00000106950, Slc4a1ap, Supt7l, Pisd, Maea, Uvssa, Mxd4, Fam193a, Trmt44, Acox3, Sh3tc1,
Wfs1, Gm43762, Tmem128, Hs3st1, Gm42551, ENSMUSG00000087290, Gm42555, Gm42981, Gm43509, Ldb2, Qdpr, Ccdc149, Sepsecs, Arap2, Klf3, ENSMUSG00000097640, ENSMUSG00000106205, ENSMUSG00000118495, Lias, Rpl9, ENSMUSG00000107050, N4bp2, ENSMUSG00000106978, Nsun7, Guf1,
ENSMUSG00000107291, Gm42569, Tec, Ociad1, Gm42732, 1700019F05Rik, C78283, ENSMUSG00000106735, Gm42802, Pdgfra, Gm42803, Polr2b, Noa1, ENSMUSG00000107232, Uba6, ENSMUSG00000096303, Mob1b, Npffr2, Cox18, Ankrd17, Gm43086, Uso1, U90926, Sdad1, Scarb2,
Gm6450, Anxa3, Gm11111, Mapk10, Ptpn13, Gbp9, Cdc7, Gm43422, Gm43592, Dipk1a, Tmed5, Tmem175, Gak, Crlf2, Gm35315, Plcxd1, Golga3, ENSMUSG00000086247, Fbrsl1, Gm42596, A630023P12Rik, Ddx51, Noc4l, E130006D01Rik, Tpst2,
Tfip11, Srrd, Hps4, Gm43759, Crybb3, Alkbh2, Kctd10, Ube3b, Mmab, Mvk, Fam222a, Mir7028, Cabp1, Dynll1, ENSMUSG00000086368, Triap1, Gatc, Pxn, Rplp0, Suds3, Rfc5, ENSMUSG00000086075, Rbm19, Plbd2, Rasal1,
Gm15749, Acad12, Sh2b3, Arpc3, Anapc7, Gm43360, Kdm2b, Orai1, ENSMUSG00000106555, ENSMUSG00000080836, Tmem120b, Psmd9, Gm15747, Gm42907, Gm15751, Diablo, Kntc1, Rsrc2, Ogfod2, ENSMUSG00000085433, Pitpnm2, Snrnp35, Rilpl1, Gm43034, Gtf2h3,
Eif2b1, Ncor2, Ran, Mrps17, ENSMUSG00000086916, Chchd2, Gusb, Crcp, Clip2, Gm42884, Rhbdd2, Por, Styxl1, Mdh2, Ssc4d, Sh2b2, 4933404O12Rik, Plod3, Znhit1, Vgf, Mospd3, ENSMUSG00000105408, Fbxo24, Lrch4, Mepce,
Zcwpw1, Cyp3a13, Cnpy4, Taf6, Mblac1, Trappc14, 6330418K02Rik, Zfp157, Fam20c, Sun1, Get4, Cox19, Eif3b, Brat1, Ap5z1, Fbxl18, Gm43378, Rnf216, Kdelr2, Gm20635, Tecpr1, Gm43267, Bri3, Mir7039, Ptcd1,
Cpsf4, Zkscan14, Rpl21, Slc7a1, ENSMUSG00000087647, Gm15408, Gm15997, Hsph1, N4bp2l1, Stard13, Vmn2r18, Gm43129, Pon2, Slc25a13, ENSMUSG00000097900, Ica1, Tmem168, Mdfic, St7, ENSMUSG00000098525, ENSMUSG00000098874, Gm43533, Wnt16, Wasl, Ccdc136,
ENSMUSG00000092956, ENSMUSG00000104796, Flnc, Irf5, Smkr-ps, Tmem209, Ssmem1, Mir29a, ENSMUSG00000086922, Gm43800, Mkln1, Mkln1os, Slc35b4, Gm43748, Nup205, 1700065J11Rik, Creb3l2, Fmc1, Braf, Dennd11, Trbv31, Gm44470, Rny1, Zfp282, Zfp956,
Lrrc61, Repin1, Gm44965, Igf2bp3, Snx10, Hoxa4, Hoxa3, Gm28308, Hoxa9, Hoxa10, Gm44434, ENSMUSG00000086946, Tigd2, Tnip3, Gng12, ENSMUSG00000053442, Rpia, Gm23346, Immt, Gm44771, Atoh8, Usp39, Tmem150a, ENSMUSG00000107610, Dnah6,
Suclg1, Gm43900, Hk2, Tlx2, ENSMUSG00000079511, Ccdc142, Ino80b, Rtkn, Mthfd2, Nagk, Gm10445, ENSMUSG00000107926, Sfxn5, Add2, Gm44089, Timcc, Tia1, Pcbp1, Snrnp27, Anxa4, Gm44152, Nfu1, Gm44414, H1f10, Gm5577,
ENSMUSG00000106591, Rab7, Tpra1, Chchd6, Vmn1r43, Vmn1r42, Ccdc174, Gm44712, Rbsn, ENSMUSG00000045095, Slc25a26, Tafa1, Eogt, ENSMUSG00000094510, Gm32592, ENSMUSG00000107614, Gm20705, Prok2, Gm26748, Gm44116, Shq1, ENSMUSG00000084157, Gm43953, Gm43946, Sumf1,
ENSMUSG00000098674, Edem1, Mtmr14, Brpf1, Gm43935, Creld1, Emc3, Fancd2, Gm44232, Sec13, Tamm41, Gm17482, ENSMUSG00000107704, Mkrn2, Gm44157, Tmem40, Rassf4, Gm43929, ENSMUSG00000107434, Hnrnpf, ENSMUSG00000107791, Bms1, Lrtm2, Adipor2, Erc1,
Il17ra, ENSMUSG00000093409, Bcl2l13, Gm44148, Gm43934, A2ml1-ps, Rimklb, Grcc10, Rnu7, Atn1, Gm45234, Gpr162, ENSMUSG00000107578, Pianp, Ing4, Gm44597, Gapdh, ENSMUSG00000030337, Ntf3, ENSMUSG00000106843, ENSMUSG00000056771, Nrip2, Gm15862, Itfg2, 2310001H17Rik,
Gm47861, Gm43914, Gm44448, Dusp16, Crebl2, Lockd, Wbp11, BC049715, Mgst1, 4922502N22Rik, Pik3c2g, Gm30524, C2cd5, ENSMUSG00000087302, Gm15687, Bcat1, Gm43910, Itpr2, Mrps35, Klhl42, Bicd1, Myadm, Gm44151, Tsen34, Mboat7,
Hspbp1, Ube2s, Isoc2a, Zfp865, U2af2, Gm45133, Zfp787, Gm36371, Peg3, Usp29, ENSMUSG00000098657, Zfp418, Clcn4, Mir5620, Rps5, Trim28, Chmp2a, Selenow, Sae1, Tmem160, Gm5586, Slc1a5, Dact3, 9330104G04Rik, ENSMUSG00000108807,
Six5, Clptm1, Smg9, Irgq, Gm53033, Rabac1, Zfp574, Dedd2, ENSMUSG00000108523, Cic, Megf8, 4732471J01Rik, Lipe, Ccdc97, Rab4b, Snrpa, Actmap, Shkbp1, Sptbn4, Blvrb, Zfp60, Zfp974, Gm26891, Ech1, Spred3,
Catsperg1, Sipa1l3, Zfp27, Mir7668, Zfp74, Zfp568, Zfp382, Cox7a1, Nfkbid, Haus5, Gm21982, Krtdap, Usf2, Gm17077, Lsr, Fam187b, Uba2, Pdcd2l, Cebpa, Gm45091, Gm38285, Uri1, Plekhf1, Gm33989, AW146154,
Gm20449, Zfp788, Klk9, Scaf1, Rps11, Rpl13a, Gm45713, Flt3l, Dkkl1, Slc6a21, Sphk2, Rpl18, Nomo1, Gtf2h1, Hps5, Gm45628, Tsg101, Misfa, Tmem86a, Gm45474, Zdhhc13, Htatip2, Gm7336, Gm29296, Ccdc179,
Gm9357, Nipa2, ENSMUSG00000087178, Gm44936, Ube3a, ENSMUSG00000096893, Mir344c, Mtmr10, Gm45212, Tm2d3, ENSMUSG00000087834, Gm44755, Lysmd4, 1700112J16Rik, Synm, Gm44690, B130024G19Rik, ENSMUSG00000108427, Gm5335, Gm44758, Slco3a1, Gm30459, Gm26729, Abhd2, ENSMUSG00000108387,
Gm37608, Idh2, Ngrn, Vps33b, Blm, Iqgap1, Wdr73, Ap3b2, Whamm, Ramac, ENSMUSG00000030636, Cemip, Ctxnd1, Zfand6, 2610206C17Rik, Ctsc, Eed, E230029C05Rik, Tmem126a, Gm44907, Gm45159, Gm45161, Ccdc90b, ENSMUSG00000054061, Usp35,
Kctd21, Clns1a, Rsf1os2, ENSMUSG00000109149, Map6, Gm45591, Gdpd5, Arrb1, Neu3, Xrra1, Spcs2, P4ha3, Rab6a, Relt, P2ry2, Numa1, Or52i2, Trim68, Or52h9, Fhip1b, Gm45885, Smpd1, Ilk, Taf10, Dchs1,
Olfml1, Stk33, 1700095J03Rik, Rpl27a, Akip1, Nrip3, Tmem41b, Gm45819, Adm, Gm21123, ENSMUSG00000109749, Zbed5-ps, Usp47, Parva, Btbd10, Gm18780, Gm15500, 1110004F10Rik, ENSMUSG00000087621, ENSMUSG00000108359, Nucb2, Vps35l, ENSMUSG00000108979, Acsm3, Lyrm1,
Dcun1d3, ENSMUSG00000058050, Gm44901, ENSMUSG00000108697, Ubfd1, Ears2, Plk1, ENSMUSG00000086942, Rbbp6, ENSMUSG00000108452, Spns1, Rabep2, Atxn2l, Mir7059, Cln3, Ino80e, Hirip3, Cdipt, Cdiptos, Pagr1a, Pagr1b, Cd2bp2, Zfp747l1, Zfp688, Gm39090,
Kat8, Prss36, Rusf1, ENSMUSG00000108614, Htra1, Chst15, Fgfr2, Ctbp2, Fank1, ENSMUSG00000050066, Mgmt, 9430038I01Rik, Gm45397, Ppp2r2d, Mapk1ip1, Gm45668, Urah, Ifitm6, Ptdss2, Eps8l2, Rplp2, Pnpla2, Chid1, Tollip, Ifitm10,
Kcnq1ot1, Mrgpre, Gm44999, Fadd, Ano1, Ccnd1, Pnpla6, Timm44, Gm7461, Gm6410, Col4a1, Col4a2, Rab20, ENSMUSG00000096957, Cul4a, Pcid2, Upf3a, Tdrp, Agpat5, Nek3, Vdac3, Polb, Gpat4, ENSMUSG00000103925, Sfrp1,
Adam5, Plekha2, ENSMUSG00000110148, ENSMUSG00000110110, Ddhd2, Gm17484, Ash2l, Fnta, ENSMUSG00000087981, ENSMUSG00000110351, Gm45371, ENSMUSG00000109603, Unc5d, Gm45252, Tti2, Snord13, Pofut3, Gm45303, Nrg1, LOC139432820, Tnks, ENSMUSG00000054247, ENSMUSG00000110116, ENSMUSG00000110321, Dlc1,
Fgf20, Micu3, Mir7666, Mtus1, ENSMUSG00000110409, Cyp4v3, Gm45458, Ufsp2, Cfap96, Lrp2bp, Ankrd37, Acsl1, Cldn24, Aga, Hpgd, Hmgb2, ENSMUSG00000110289, ENSMUSG00000109930, Nek1, Cbr4, Klhl2, Npy1r, Nat3, Psd3, ENSMUSG00000110594,
Zfp963, Pbx4, Homer3, Crlf1, Rex1bd, Ell, Lsm4, Ifi30, ENSMUSG00000110575, Pik3r2, ENSMUSG00000100691, Myo9b, Haus8, Ankle1, Abhd8, Ccdc194, Colgalt1, Zfp709, Slc35e1, ENSMUSG00000097000, Sin3b, Tom1, Gm45822, Nr3c2, Slc10a7,
Rbmxl1, Mmaa, ENSMUSG00000097174, Anapc10, Abce1, ENSMUSG00000110580, Adgre5, Yju2b, Trmt1, Farsa, ENSMUSG00000003812, Rtbdn, Junb, Fbxw9, A230103J11Rik, Dhps, Wdr83, Wdr83os, Gpt2, Itfg1, Phkb, Nkd1, Nod2, Chd9, Gm28516,
Bbs2, Mir138-2, Psme3ip1, Rspry1, Arl2bp, Dok4, Gm31036, Ndrg4, Nae1, Ca7, Rrad, Gm33023, Cbfb, Plekhg4, Tsnaxip1, Ranbp10, Nfatc3, ENSMUSG00000054069, Utp4, Chtf8, Derpc, Nfat5, Nqo1, Wwp2, ENSMUSG00000110613,
Zfhx3, Chst4, Cmtr2, Vac14, Il34, ENSMUSG00000085068, Ddx19a, Aars1, Mlkl, Tmem231, Kars1, Terf2ip, Gm22827, Nudt7, 1700030J22Rik, Cmip, Cdh13, Dnaaf1, Hsdl1, Meak7, Crispld2, Gins2, ENSMUSG00000097773, Snai3, Acsf3,
Gm39271, ENSMUSG00000064450, Drc4, Egln1, Sipa1l2, Gm26759, Irf2bp2, Gm26397, Rbm34, Gm45746, Itgb1, Alkbh8, Kbtbd3, Aasdhppt, Mmp1b, Tmem123, Birc3, Gm20416, Yap1, Gm45494, Gm16833, Ccdc82, Fam76b, 1700019J19Rik, Cwc15,
Kdm4d, ENSMUSG00000111085, Bkgd, Taf1d, ENSMUSG00000111508, Smco4, Zfp558, Zfp266, Shfl, Ppan, S1pr2, Mrpl4, Fdx2, Gm49373, Tmed1, Ldlr, ENSMUSG00000097155, Rab3d, Plppr2, Prkcsh, Odad3, 1810064F22Rik, Gm10701, Zbtb44, ENSMUSG00000111673,
Ets1, Tirap, Rpusd4, Sir2l1, ENSMUSG00000066771, Gm25630, Ei24, Pknox2, Gm47633, Robo3, Siae, Spa17, Gm47347, AW551984, 4930546K05Rik, Oaf, D630033O11Rik, Nectin1, A030010E16Rik, C1qtnf5, H2ax, ENSMUSG00000105072, Gm48853, Cenatac, Gm47205,
Ube4a, ENSMUSG00000110997, Rnf214, Sidt2, A830035O19Rik, Bud13, 4931429L15Rik, Tmprss5, Gm4894, Ttc12, Ncam1, ENSMUSG00000094255, Dlat, Layn, Gm47828, 2010007H06Rik, Pou2af3, Acat1, Idh3a, Ireb2, Hykk, Fbxo22, Gm36940, Gm47175, Snupn,
ENSMUSG00000074284, Neil1, Scamp2, Ubl7, Pml, Cd276, ENSMUSG00000093473, Bbs4, Pkm, Gm47676, Larp6, Anp32a, Calml4, Skor1, Gm16759, Aagab, Iqch, Rpl4, Zwilch, Gm24289, Dis3l, Gm17749, Ciao2a, C2cd4b, Bnip2,
Gm28731, Ccnb2, Gm27220, Zfp280d, Gm27253, Gm27255, Mapk6, 4933433G15Rik, Fbxo9, Cilk1, Gsta1, Cgas, Gm47501, Gm10635, 4930554C24Rik, Gm48832, Ube3d, Me1, A330041J22Rik, Prss35, Cyb5r4, Tbx18, Snx14, ENSMUSG00000094179, Zfp949,
4930524O08Rik, Adamts7, Chst2, Gm37805, ENSMUSG00000056418, Rnf7, Rasa2, Rbp2, 4930422M22Rik, Mras, Dzip1l, Gm37962, Gm5161, Cep63, Anapc13, Amotl2, Dnajc13, Atp2c1, Pik3r4, Twf2, Rad54l2, Hemk1, Hyal2, Gm9917, Rbm6,
Traip, ENSMUSG00000088955, 4921523L03Rik, Ip6k1, 4930535L15Rik, Usp4, Ndufaf3, ENSMUSG00000103103, Dalrd3, Pfkfb4, Gm38004, Spink8, Smarcc1, Scap, Cripto, Ubp1, 4930520O04Rik, Glb1, Tmppe, Cmtm7, Golga4, Ctdspl, Gm2415, Plcd1, Oxsr1,
Acvr2b, Wdr48, Gm2449, ENSMUSG00000111639, Gm49427, Cx3cr1, Gm34425, Ctnnb1, Ulk4, ENSMUSG00000110863, Nktr, Gm47113, Gask1a, Gm47122, Gm47121, Ano10, Gm47126, Gm47128, 2010315B03Rik, Ppp2r3d, Plp2, Praf2, ENSMUSG00000088211, Rbm3, Rbm3os,
Mid1ip1, Atp6ap2, Gm14636, Uba1, Cdk16, Syn1, Klhl13, Cul4b, Gm14619, Elf4, ENSMUSG00000086704, Mospd1, Mamld1, Gabre, Naa10, Tktl1, Fam3a, Cmc4, Vbp1, Prkx, Gm5941, Pola1, Pcyt1b, ENSMUSG00000083789, Heph,
ENSMUSG00000085314, Gm14902, Snx12, Ercc6l, Lpar4, Mir361, Gm14927, Morf4l2, BC065397, Gm15012, Prps1, Gm15031, Chrdl1, Gm15067, Huwe1, Kdm5c, Nbdy, ENSMUSG00000109128, Cdkl5, ENSMUSG00000084598, Ap1s2, Gm22023, Rab9, Gm15261, Asmt,
Ddx3y
